Organism: Homo sapiens
Source: miEAA, GO Annotations indirect mature

microRNAs (42):
hsa-miR-1185-2-3p hsa-miR-122b-5p hsa-miR-1245a hsa-miR-1287-5p hsa-miR-142-5p hsa-miR-146a-5p hsa-miR-217-5p hsa-miR-218-2-3p hsa-miR-218-5p hsa-miR-219a-5p hsa-miR-25-3p hsa-miR-299-5p hsa-miR-29a-3p hsa-miR-3135b hsa-miR-3140-3p hsa-miR-330-3p hsa-miR-3606-5p hsa-miR-377-3p hsa-miR-423-3p hsa-miR-4327 hsa-miR-4445-5p hsa-miR-4782-3p hsa-miR-508-3p hsa-miR-520d-5p hsa-miR-524-5p
hsa-miR-548aa hsa-miR-548ap-3p hsa-miR-548as-3p hsa-miR-548at-3p hsa-miR-548at-5p hsa-miR-548ay-3p hsa-miR-548t-3p hsa-miR-5590-3p hsa-miR-561-3p hsa-miR-636 hsa-miR-6766-3p hsa-miR-6835-3p hsa-miR-6885-3p hsa-miR-8062 hsa-miR-8079 hsa-miR-876-3p hsa-miR-921

microRNA set: chemorepulsion involved in postnatal olfactory bulb interneuron migration (GO:0021836)
